Organism: Homo sapiens
Source: Enrichr library PanglaoDB Augmented 2021
Set type: marker genes of a cell type
Resource: https://panglaodb.se/

Genes (118):
SEC23B, ESRP1, EHF, CDH1, DMBT1, GOLPH3, MUC13, C1orf116, KRT15, SLC6A14, MISP, BICDL2, LTF, QSOX1, PRR15, MUC2, TMPRSS4, MUC1, TJP3, PROM2, MUC20, TMC5, KRT19, CEACAM6, SFN,
PRSS8, TRIM29, CLDN7, TRIM31, SMIM22, GGT6, ZG16B, ELF3, SCNN1A, B3GNT3, DUOXA2, EPCAM, MUC4, PIGR, SCNN1B, RBBP8NL, MUC5B, FXYD3, TFF2, CEACAM7, LCN2, SCGB3A1, MST1R, CBLC, SLPI,
AP1M2, MUC5AC, CAPN8, GALNT6, GPX2, MUC16, MS4A8, EPN3, CXCL17, KLF5, FUT3, ATP2C2, BPIFB1, ITGB6, TFF3, LIPF, TMEM125, C9orf152, SACK1E, TFF1, TMPRSS2, WFDC2, GRHL2, MSLN, DUOX2,
FUT2, TMEM61, SPDEF, AGR2, LAD1, RAB25, GALNT5, GGH, AQP5, CEACAM5, OVOL2, TACSTD2, TSPAN1, CLDN3, POF1B, CEACAM1, PKP3, TSPAN8, CLDN4, PSCA, FAM3D, LIPH, SERPINB5, TMC4, DUSP4,
AGR3, C6orf132, KPNA7, PRSS22, PRR15L, C1orf210, SCGB2A1, GP2, CAPN13, GJB3, S100A14, NECTIN4, SDR16C5, PLEKHS1, TMEM184A, EVPL, SLC44A4, MSMB

Gene list: Airway Goblet Cells
